microRNA set: testosterone 17-beta-dehydrogenase (NADP+) activity (GO:0047045)
Species: Mus musculus
Database: miEAA, GO Annotations indirect mature

microRNAs (2):
mmu-miR-329-3p mmu-miR-362-3p
